proximal renal tubular acidosis
Xenopus tropicalis, Alliance of Genome Resources disease annotations

A renal tubular transport disease characterized by an inability of the distal tubule to generate a sufficiently large hydrogen ion gradient between blood and tubular fluid.

Identifier: DOID:0061165
Synonyms: proximal type RTA; renal tubular acidosis II; type II renal tubular acidosis
Parent terms: is a renal tubular acidosis
Child terms with annotated genes: proximal renal tubular acidosis-ocular anomaly syndrome (1)
Evidence codes: IEA electronic annotation

Associated genes (1):
- slc4a4 (solute carrier family 4 member 4): implicated via orthology, IEA based on Slc4a4 (Mmu)
